Organism: Canis lupus familiaris
Source: Gene Ontology annotations
Aspect: biological process
Evidence codes: IEA electronic annotation

Genes annotated directly (3):
- TSG101 (tumor susceptibility 101): involved in, IEA
- VPS37B (VPS37B subunit of ESCRT-I): involved in, IEA
- VPS4A (vacuolar protein sorting 4 homolog A): involved in, IEA

GO term: positive regulation of viral budding via host ESCRT complex
Any process that activates or increases the frequency, rate or extent of viral budding via host ESCRT complex.
Identifier: GO:1903774
Synonyms: up regulation of viral budding via host ESCRT complex; up-regulation of viral budding via host ESCRT complex; upregulation of viral budding via host ESCRT complex
Parent terms: is a regulation of viral budding via host ESCRT complex; is a positive regulation of viral life cycle
Regulates: positively regulates viral budding via host ESCRT complex
